Organism: Homo sapiens
Source: miEAA, Published cell specific mature

microRNAs (1):
- hsa-miR-5094

microRNA set: Renal cortical epithelial cell
